ZNF625 (zinc finger protein 625)
Homo sapiens, ChEA3 tissue library, fibroblast

Content: genes co-expressed with the factor in samples of this tissue

Co-expressed genes (300):
CTC-359D24.3, AGPS-DT, RP11-820I16.2, SRD5A3P1, RP11-46D6.4, RP11-182I10.1, PATE1, AC093850.1, ZNF557, THOC2, RP11-775B15.3, RPF2, SACK1F, TPT1P1, ANGPTL3, DOC2A, CGAS, ZNF788P, ZNF681, BPTF, ZNF385C, ZNF121, PRPF40A, NR1I3, DNAAF1,
DGKB, NUP42, XRCC2, TMEM170A, CABP4, LIN7C, CYP20A1, RP11-449H3.3, WNT9B, PRR23C, AL353898.1, RP5-1121H13.1, CLEC7A, CTD-2278I10.6, CEACAM22P, PCDH11X, ZNF714, RRP15, AC131263.1, SPINK9, ZNF157, RP11-1081L13.3, ANKRD36, TASL, GNAT3,
OFD1, LINC02210, IKZF3, CLPS, RP1L1, ZNF813, PRSS40A, ERN2, ARL11, KNOP1, GTF2H2, TERB1, LSM8, ESF1, SIDT1, LRTOMT, AC068044.1, RP11-646I6.3, NYAP2, C2orf81, RP11-307A17.2, C4BPB, TMEM105, TCF23, BAG4,
RP11-690C23.3, ATCAY, WDR88, GPHRA, ZNF169, FANCD2OS, TRNAU1AP, NUP155, GAPDHP45, MYO1F, PTPN7, AC008565.1, EPPIN, KIAA1586, DCAF16, DNTTIP2, AC005086.1, VWA5B1, RP11-474L11.5, CCDC186, AC004824.1, AC004824.2, TSLIG1, RPL21P17, HAMP,
ZNF726, TDG, RP11-583F2.1, CHST6, BICDL2, RP11-345J4.5, ZNG1A, SAMD7, BRDT, MTO1, ZNF43, SMC3, MDM4, SAR1B, ZNF486, CFAP97D1, DFFA, CTB-159G17.3, MTND4LP1, MTND5P16, ZNF850, SNRNP35, YWHAQP5, PCDHA10, LRMDA,
MIS18BP1, LILRA6, A2ML1, PGBD5, RP11-260N14.1, RIF1, MZB1, POMK, CTC-281F24.3, AHI1, FAM161A, DMC1, ARHGAP15, SLC30A2, C17orf75, RP11-226E21.4, AC010287.1, ITGA2B, CCDC59, MDS2, TPRXL, CAPS, CCDC126, RPL29P14, ARHGAP8,
LRIG2, SPATA6L, ZNF841, TBC1D32, EPB41L4A, RAD51D, ALOX12P2, RO60, ZNF724, SGSM1, ANKLE1, BDP1, CWC27, PEX11A, TERB2, RP11-328C8.2, CPAP, PRRG4, FGD5P1, SDR16C6P, PCDHGA8, RNFT2, SRSF3, TMEM209, RP11-624J6.2,
TCF24, MTF2, RP13-198D9.4, TMEM150B, IGHVII-30-43, ZNF624, IYD, CCDC150, GINS3, SLIRP-OT1, RP11-551L14.4, LILRB1, ESR2, RAB42, MRPL42, POLR1G, EIF5A2, ZNF544, RPL35AP33, ZNF738, SLC39A4, NANOG, NOL8, STMND1, RP11-90E9.1,
BNIP3P28, TAF8, PRR14L, SBNO1, RP11-290L7.5, TRAPPC2, MYLK3, ANXA13, NEMF, SRSF12, DPP10, NAA15, NVL, GUSBP5, CTSW, ENPP6, NOP58, ANKRD36C, SMPD3, CFAP92, NOL9, AC141586.5, RP11-468E2.4, BCAS4, RNF125,
PPARGC1B, AL645728.1, PPP1R12A, HYAL4, MEFV, ZNF451, KIF6, ZNF141, MAP4K1, LCOR, JMJD1C, RBM25, NSRP1, CHRNA5, PAFAH1B2, NOTO, NOS1, ZNF644, CD72, MRLN, RPL7, BICDL1, FAM221A, SLC14A2, ORC2,
SLFN12L, CTB-134H23.3, ZNF875, PTCHD1, SLIRP, SUMO1P2, LARS1, CYP1A2, GGT6, ATRX, PDE6A, SNX24, WNK3, GNG4, CLNK, METTL6, BMS1P2, FAM133B, MBD5, RP11-74M13.4, OPRD1, RPSAP52, ABHD18, RFC1, RP11-347J14.4,
SLC24A2, ZNF675, CCDC66, POU2F1, NLRP12, BNIP3P37, SFTPB, ZNF562, MPV17L, FUT6, CCDC18, ARL5C, NBPF20, ZNF345, ZBTB3, ZNF785, ACSM2A, SKIL, AC092881.1, DPH6, TMEM33, ZNF396, KIF15, CSNK1A1, SLC34A2
